Proximal lower limb amyotrophy
Homo sapiens, Human Phenotype Ontology gene annotations

Muscular atrophy affecting proximally located muscles of the legs, i.e., of the thigh.

Identifier: HP:0008956
Synonyms: Amyotrophy involving the thigh; Amyotrophy of the thigh musculature; Proximal lower limb muscle atrophy; Thigh muscle atrophy; Wasting of thigh muscle
Parent terms: is a Abnormality thigh musculature morphology; is a Proximal amyotrophy
Child terms with annotated genes: Quadriceps muscle atrophy (5)

Genes with this phenotype in their diseases (15):
- DYNC1H1 (dynein cytoplasmic 1 heavy chain 1): autosomal dominant childhood-onset proximal spinal muscular atrophy without contractures (OMIM:158600)
- EMD (emerin): X-linked Emery-Dreifuss muscular dystrophy (ORPHA:98863, frequent)
- FHL1 (four and a half LIM domains 1): X-linked Emery-Dreifuss muscular dystrophy (ORPHA:98863, frequent)
- HNRNPDL (heterogeneous nuclear ribonucleoprotein D like): autosomal dominant limb-girdle muscular dystrophy type 1G (OMIM:609115)
- LMNA (lamin A/C): Autosomal recessive Emery-Dreifuss muscular dystrophy (ORPHA:98855, frequent); Charcot-Marie-Tooth disease type 2B1 (ORPHA:98856, frequent); Autosomal dominant Emery-Dreifuss muscular dystrophy (ORPHA:98853, frequent)
- NEFL (neurofilament light chain): Charcot-Marie-Tooth disease type 1F (ORPHA:101085, occasional)
- REEP1 (receptor accessory protein 1): Autosomal dominant spastic paraplegia type 31 (ORPHA:101011, frequent)
- SGCD (sarcoglycan delta): Delta-sarcoglycan-related limb-girdle muscular dystrophy R6 (ORPHA:219, frequent)
- SMN1 (survival of motor neuron 1, telomeric): spinal muscular atrophy, type III (OMIM:253400, 2/2)
- SMN2 (survival of motor neuron 2, centromeric): spinal muscular atrophy, type III (OMIM:253400, 2/2)
- SPG11 (SPG11 vesicle trafficking associated, spatacsin): Charcot-Marie-Tooth disease axonal type 2X (OMIM:616668, 1/29)
- SYNE1 (spectrin repeat containing nuclear envelope protein 1): Autosomal dominant Emery-Dreifuss muscular dystrophy (ORPHA:98853, frequent)
- SYNE2 (spectrin repeat containing nuclear envelope protein 2): Autosomal dominant Emery-Dreifuss muscular dystrophy (ORPHA:98853, frequent)
- TMEM43 (transmembrane protein 43): Autosomal dominant Emery-Dreifuss muscular dystrophy (ORPHA:98853, frequent)
- VMA21 (vacuolar ATPase assembly factor VMA21): X-linked myopathy with excessive autophagy (OMIM:310440, 45/45)

Genes in whose patients this phenotype was looked for and not seen (1):
- TRPV4 (transient receptor potential cation channel subfamily V member 4): autosomal dominant distal hereditary motor neuronopathy 8 (OMIM:600175, 0/20)

Further genes annotated to more specific terms (4):
- RYR1 (ryanodine receptor 1)
- SPTLC1 (serine palmitoyltransferase long chain base subunit 1)
- ANO5 (anoctamin 5)
- ADSS1 (adenylosuccinate synthase 1)
